Organism: Danio rerio
Source: Gene Ontology annotations
Aspect: biological process
Evidence codes: IEA electronic annotation

Genes annotated directly (3):
- cxadr (CXADR cell adhesion molecule): involved in, IEA
- nectin1b (nectin cell adhesion molecule 1b): involved in, IEA
- nectin3b (nectin cell adhesion molecule 3b): involved in, IEA

Further genes annotated to more specific terms (1):
- tpcn1 (two pore segment channel 1)

GO term: symbiont entry into host cell
The process by which a symbiont breaches the plasma membrane or cell envelope and enters the host cell. The process ends when the symbiont or its genome is released into the host cell.
Identifier: GO:0046718
Parent terms: is a symbiont entry into host; part of viral life cycle
Child terms with annotated genes: endocytosis involved in viral entry into host cell (1)
